Compound: vinpocetine
Species: Homo sapiens
Database: DSigDB
Evidence: ChEMBL activity

Targets (2):
- DRD1 (dopamine receptor D1): Potency 3264.1 nM
- EHMT2 (euchromatic histone lysine methyltransferase 2): Potency 22387.2 nM
